# glycoprotein endo-alpha-1,2-mannosidase activity (GO:0004569)

Organism: Homo sapiens
Source: miEAA, GO Annotations indirect mature

microRNAs (13):
hsa-miR-1468-3p, hsa-miR-205-3p, hsa-miR-27a-3p, hsa-miR-27b-3p, hsa-miR-3120-3p, hsa-miR-3125, hsa-miR-3916, hsa-miR-4476, hsa-miR-513a-5p, hsa-miR-545-3p, hsa-miR-548p, hsa-miR-6859-5p, hsa-miR-6876-5p
